Organism: Homo sapiens
Source: miEAA, GO Annotations indirect mature

microRNAs (7):
- hsa-miR-579-3p
- hsa-miR-96-3p
- hsa-miR-664b-3p
- hsa-miR-5696
- hsa-miR-197-3p
- hsa-miR-3619-3p
- hsa-miR-433-3p

microRNA set: detection of bacterial lipoprotein (GO:0042494)
